Organism: Homo sapiens
Source: ChEA3 tissue library, prostate
Content: genes co-expressed with the factor in samples of this tissue

Co-expressed genes (299):
ZNF266, ABCC3, KDM3A, MAP4K5, SRSF5, FER1L4, HERC2P2, BHLHE41, ZNF248, HECTD1, SGPL1, MSMP, CAPS, LLNLR-271C9.1, ZNF251, CNTNAP3B, CDK5RAP3, ADAM17, MED6, MSN, APOBEC3G, RIGI, DKK1, ATG14, PSEN1,
SPRY4, MUC5B, SETD4, RNF19A, MANSC4, KRT86, LGSN, NPEPPS, BIRC2, HLA-DRB8, ZC3H11A, STRA6, STOML3, RP11-272G22.2, MMP10, SIPA1L1, CUL7, ZNF700, OR2K2, STAT2, PAEP, OFD1, ANOS1, RGP1, PLAU,
MSANTD2, DRAXINP1, STX1A, ZSWIM8, FKBP14, PIK3C3, HERC2P3, ZMYM2, UNC13D, QTRT2, RNMT, NAMPTP1, TMEM39A, PDGFB, RP13-104F24.3, CPNE8, INAVA, MYOF, DDX18, NBPF15, STRN3, RECQL5, OPN3, HOXB5, RPS6KB1,
WDR11, NR2C1, GJC1, KRT79, L3MBTL4, NFE2L3, MGAT5, P4HA1, CAPN2, SMURF2, FRMD6, RP11-530N7.2, KRT85, MICALL2, EID3, PRSS23, AKAP12, GOLGA8B, CEP95, OAS2, HERC4, FGD6, RP11-643G16.4, RP11-470B22.1, VEZT,
RP13-104F24.1, TMEM260, TAS2R6P, IFIH1, SEC23A, STXBP4, APP, KRT75, STX6, L3HYPDH, HOXB3, PRPF39, PSME4, ZNF560, RP11-488L18.4, GUCY1B2, LPIN3, RFFL, OAS1, SLC9D1, PPP4R4, DDX5, GALNT6, BACH1, PRKAB1,
ZNF7, RNF215, RP13-347D8.1, CEMIP2, CBL, IFIT1, CREBZF, BIN2P2, NUMB, SLC26A6, VSTM5, SALL4, YWHAZ, STAT1, GBA2, VPS8, MMD, KHDC4, RP11-100G15.7, MAMLD1, ZNF211, INSIG2, ZNF426, B4GALT5, MARK2P11,
POU1F1, HMGN4, SCN8A, SH3GL2, METTL17, STK36, LRP12, BCAR3, DOCK5, CCNL2, ENGASE, OR7E7P, SLC4A8, PHKA1, DUSP11, MAP4K3, ZFYVE1, ZFC3H1, ENDOV, FBXO34, SH2D3A, GCNT3, IFIT3, MLLT10, SPIRE1,
SNX16, MYH16, DCAF4, DDX42, FAM13A, PARP14, LINS1, PXDN, AP1G2, CH17-258A22.4, CTNND1, TGFB2, RBM26, PCF11, PAXBP1, NAPG, ETV4, ARHGAP42, FAM9A, ANKZF1, SLC5A12, SPTSSB, ACTR10, PHLDB2, VPS26C,
NRIP1, DZIP3, PPFIA1, NHS, SLC25A32, TANC2, OSBPL7, SLC15A4, SLC39A11, IQGAP1, CCDC9B, USP32P1, ARGLU1, OTUD4, CLCF1, VEZF1, RP11-240B13.2, TRIM9, VAV1, IDS, ROS1, DST, SCNN1G, CLK4, CTB-60B18.15,
KISS1, HIF1A, OPRL1, EGLN3, NAV3, GPAT3, DLG4, ERO1A, DDHD2, UBE2Z, TRPM6, UQCC1, GPR173, TMC7, TLCD5, SLC28A1, BRWD3, TMTC3, MST1, AQP7P1, ITGB3, GSDMD, PCMTD2, TLK2, PFKFB4,
IFIT2, METTL3, WFDC10B, C6orf141, MICB, NUAK1, DNAH17, SOS2, TM4SF1, CACNB1, EFNB3, CNTNAP3, NALCN, DDX3Y, PARP9, ETS1, PTPN12, LOXL1, ATP8B3, ITGA2, PLOD2, CACUL1, CTD-2114J12.1, AKAP17A, RBM39,
MGAT5B, ACTG1P3, GPATCH8, ARHGAP27, TNFRSF21, ZNF709, TUT7, RPL36AP15, EXD2, HOXB6, FAM177A1, ZNF677, WASH2P, SLC25A21, PCNX1, ANKRD28, ARSJ, ADCY10P1, OR2H2, TAS2R5, C10orf55, INTS3, OSCAR, PCDHA12

Transcription factor: ZNF558 (zinc finger protein 558)
